Organism: Saccharomyces cerevisiae S288C
Source: Gene Ontology annotations
Aspect: biological process
Evidence codes: IBA biological aspect of ancestor; IDA direct assay; IEA electronic annotation; IGI genetic interaction; IMP mutant phenotype

Genes annotated directly (17):
- BUD23 (18S rRNA (guanine1575-N7)-methyltransferase): involved in, IMP PMID:18332120; IBA
- SLX9 (Slx9p): involved in, IMP PMID:22956913
- NUP159 (FG-nucleoporin NUP159): involved in, IMP PMID:11739405; IBA
- NOP9 (RNA-binding RNA processing protein NOP9): involved in, IMP PMID:17956976; IBA
- MTR2 (Mtr2p): involved in, IDA PMID:22956913; IMP PMID:22956913
- CRM1 (exportin CRM1): involved in, IBA
- YAR1 (Yar1p): involved in, IGI with RPS3 PMID:22570489; IMP PMID:22570489
- ARB1 (ATP-binding cassette family ATPase ARB1): involved in, IMP PMID:16260602
- GSP2 (Ran GTPase GSP2): involved in, IBA
- RPS3 (40S ribosomal protein uS3 RPS3): involved in, IGI with YAR1 PMID:22570489
- LTV1 (ribosome biogenesis protein LTV1): involved in, IGI with YRB2 PMID:16888326; IGI with CRM1 PMID:16888326; IMP PMID:16888326; IBA
- YRB2 (Yrb2p): involved in, IMP PMID:12082158
- GSP1 (Ran GTPase GSP1): involved in, IBA
- NUP82 (linker nucleoporin NUP82): involved in, IMP PMID:10465789; IMP PMID:11739405; IEA; IBA
- MEX67 (Mex67p): involved in, IDA PMID:22956913; IMP PMID:22956913
- PNO1 (Pno1p): acts upstream of or within, IMP PMID:18755838
- NSP1 (FG-nucleoporin NSP1): involved in, IMP PMID:11739405

Complexes and other annotated entities (1):
- MEX67-MTR2 mRNA nuclear export factor complex: involved in, IDA PMID:22956913

GO term: ribosomal small subunit export from nucleus
The directed movement of a ribosomal small subunit from the nucleus into the cytoplasm.
Identifier: GO:0000056
Synonyms: ribosomal small subunit export from cell nucleus; ribosomal small subunit export out of nucleus; ribosomal small subunit transport from nucleus to cytoplasm; ribosomal small subunit-nucleus export
Parent terms: is a ribosomal subunit export from nucleus
